Gene list: Picrotoxin
Species: Homo sapiens
Database: Enrichr library IDG Drug Targets 2022
Set type: protein targets of a drug or compound
Resource: https://drugcentral.org/

Genes (20):
GABRB1, GABRB2, GABRA5, GABRG1, GABRA6, GABRG3, GABRE, GABRQ, GLRB, GABRA3, GABRA1, GABRA4, GLRA2, GLRA1, GABRG2, GABRA2, GABRD, HTR3A, GABRP, GABRB3
